GOMF_ALL_TRANS_RETINYL_PALMITATE_HYDROLASE_ALL_TRANS_RETINOL_FORMING_ACTIVITY
Mus musculus, MSigDB 2026.2.Mm, GO molecular function

all-trans-retinyl-palmitate hydrolase, all-trans-retinol forming activity

Exact source: GO:0047376

Members (10):
- Pnlip (pancreatic lipase)
- Ces2c (carboxylesterase 2C)
- Ces2a (carboxylesterase 2A)
- Ces1h (carboxylesterase 1H)
- Ces1d (carboxylesterase 1D)
- Ces2e (carboxylesterase 2E)
- Lipe (lipase E, hormone sensitive type)
- Ces1f (carboxylesterase 1F)
- Ces1e (carboxylesterase 1E)
- Ces1g (carboxylesterase 1G)
